Organism: Danio rerio
Source: Gene Ontology annotations
Aspect: biological process
Evidence codes: IGI genetic interaction; IMP mutant phenotype; ISS sequence or structural similarity

Genes annotated directly (2):
- nkx6-2 (NK6 homeobox 2): acts upstream of or within, IGI with ZFIN:ZDB-MRPHLNO-100609-7, ZFIN:ZDB-MRPHLNO-100610-1 PMID:20122912; IMP PMID:20122912
- pax6b (paired box 6b): acts upstream of or within, IMP PMID:20177065; IMP PMID:32867764

Genes annotated directly: involved in, ISS (4):
- arxa (aristaless related homeobox a)
- insm1a (INSM transcriptional repressor 1a)
- insm1b (INSM transcriptional repressor 1b)
- rfx6 (regulatory factor X, 6)

Further genes annotated to more specific terms (2):
myt1b isl1a

GO term: pancreatic A cell differentiation
The process in which relatively unspecialized cells acquire specialized structural and functional features of a pancreatic A cell. A pancreatic A cell is a cell in the pancreas that secretes glucagon.
Identifier: GO:0003310
Synonyms: pancreatic alpha cell differentiation
Parent terms: is a enteroendocrine cell differentiation; part of endocrine pancreas development
Child terms with annotated genes: pancreatic A cell development (3)
